response to phenylpropanoid
Homo sapiens, Gene Ontology annotations

Any process that results in a change in state or activity of a cell or organism (in terms of movement, secretion, enzyme production, gene expression, etc.) as the result of a phenylpropanoid stimulus. The process begins with detection of the stimulus and ends with a change in state or activity or the cell or organism. A phenylpropanoid is any of secondary metabolites with structures based on a phenylpropane skeleton. The class includes phenylpropanoid esters, flavonoids, anthocyanins, coumarins and many small phenolic molecules. Phenylpropanoids are also precursors of lignin.

Identifier: GO:0080184
Parent terms: is a response to chemical
Child terms with annotated genes: response to hydroxyisoflavone (6); cellular response to phenylpropanoid (2)
Aspect: biological process
Evidence codes: IEA electronic annotation

Genes annotated directly (1):
- CAT (catalase): involved in, IEA

Further genes annotated to more specific terms (6):
UGT3A2 MMP14 BGLAP OXT CYP1A1 F7
